# Visual Cortex Disorder

Organism: Homo sapiens
Source: Harmonizome dataset DisGeNET Gene-Disease Associations
Set type: disease
Association: gene-disease associations curated from genetic association studies
Measurement: genetic association by data aggregation from genome-wide association and other genetic association studies

Genes (7):
GRIN1, VAMP2, RNF13, PIGP, FDFT1, TRAPPC4, HECW2

Link: https://www.disgenet.org/browser/0/1/0/C0234398
